regulation of membrane repolarization during action potential
Homo sapiens, Gene Ontology annotations

Any process that modulates the rate, frequency or extent of membrane repolarization during an action potential. Membrane repolarization is the process in which membrane potential changes in the repolarizing direction, towards the resting potential.

Identifier: GO:0098903
Parent terms: is a regulation of membrane repolarization; is a regulation of action potential
Regulates: regulates membrane repolarization during action potential
Child terms with annotated genes: regulation of membrane repolarization during cardiac muscle cell action potential (10)
Aspect: biological process
Evidence codes: IMP mutant phenotype; ISS sequence or structural similarity

Genes annotated directly (3):
- CACNA2D1 (calcium voltage-gated channel auxiliary subunit alpha2delta 1): involved in, ISS PMID:25527503
- CACNB3 (calcium voltage-gated channel auxiliary subunit beta 3): involved in, ISS PMID:25527503
- CAV1 (caveolin 1): involved in, IMP PMID:18923542

Further genes annotated to more specific terms (10):
- CASQ2 (calsequestrin 2)
- FLNA (filamin A)
- KCNE3 (potassium voltage-gated channel subfamily E regulatory subunit 3)
- MIR1-1 (microRNA 1-1)
- MIR133A1 (microRNA 133a-1)
- MIR328 (microRNA 328)
- NOS1 (nitric oxide synthase 1)
- NOS1AP (nitric oxide synthase 1 adaptor protein)
- RNF207 (ring finger protein 207)
- SPTBN4 (spectrin beta, non-erythrocytic 4)
